Transcription factor: SMARCA5 (SNF2 related chromatin remodeling ATPase 5) (part 1 of 2)
Species: Homo sapiens
Database: TFLink, small- and large-scale evidence

Targets (3953):
IFI6, FBXO43, ARHGEF11, NFKBIA, MAP2, RPL10A, OR4N2, DNM2, MKNK2, HAX1, RIPOR1, SDHA, TIMM10, RAB5A, DOP1B, BOLA3, EDN2, MAP1LC3B, SLC39A9, CCNB1, ANKLE2, SNX19, WDR47, TPST2, CATSPERG,
PTEN, PDPK1, SEMA3B, CSNK1G2, INO80D, DCAF17, BAIAP2L1, LRRC37B, PPARGC1B, ZDHHC6, CHD3, INO80, MASTL, RP9, LOXL1, TMED2, CTU2, KIFC3, ZRANB2, HERC5, NET1, EPDR1, TOMM20L, SYNGR3, SCAF8,
PIGV, PRRT1B, LMTK2, CYBC1, RSRP1, BTBD6, FOXK2, NPTX1, POLR1G, STAU1, C2CD4C, LOC730098, SPAG9, DCTD, AKNA, PITPNM1, FOXM1, TSTD3P, GPRC5B, TRIOBP, RALB, FASN, TRMT112, USP22, GMFG,
PIAS2, SLC25A51, NDUFV2, MSH4, TTC28, SCAMP5, MEI1, SFXN5, LATS2, CCSAP, MEX3B, ZNF141, LONRF1, PRR5, SRSF11, SORBS1, SORBS3, SPC24, AZIN1, CASTOR1, RPA1, TLE6, TMEM125, GLI1, MYO5B,
ARAF, NSL1, ST3GAL5, TBL2, OSTM1, SMCO4, NSD3, GPSM3, NOS3, PTGES2, UPF1, HTD2, NFKBIZ, UNC13D, EEF2K, TRAJ46, POR, RASL11A, GTPBP10, TRIP10, OPTN, RPS29, KRT4, SATB1, GRWD1,
RPL26, PKM, ACKR3, KDELR1, SEPTIN10, ELOVL2, POM121C, ZBTB37, SCAF11, WDR43, KLHL17, SEPTIN5, UBC, FAM110B, HLA-DPB1, MRPL38, TMEM234, DOCK10, MRPS6, NCSTN, OGFR, VMP1, IGFLR1, OGG1, ADAM11,
IL6ST, TSC1, ANKH, PLXNA2, RPS8, TMEM161A, ILF2, ARMC5, SLC2A8, PRSS53, RILPL1, ATG12, CA8, FHOD3, ZXDC, MAP2K2, ASIC1, MMEL1, NEU4, WDR6, SNRPE, UNKL, OSBPL6, ARIH1, TMEM170A,
BCKDK, ECHS1, FKBP11, ENTPD4, KCNQ2, SYMPK, SCYL1, ZNF829, METTL14, PXMP2, CEP120, MAPK14, STIMATE, KLHL9, HYOU1, PRAME, CCDC83, RPL26L1, PSMB9, NATD1, ANKRD36B, CNPPD1, HSPA6, FCHO2, DPH5,
UBE2G1, TPST1, MAZ, YPEL5, SLC66A1, AQR, RPN2, NRXN2, SOCS7, NTAN1, CEBPA, VPS51, DYNC2H1, KCNH1, SPECC1, TBK1, XTBD1, TJP3, RFTN1, ITIH1, FAN1, NDUFA10, SNX8, SYT3, HOOK2,
ANPEP, ASAP2, ODR4, RBM39, CSMD2, CCDC71, PNKD, MS4A12, RABGGTB, ARHGAP8, ZNF641, BRF2, ANKRD27, ZC3H8, PCNX2, ANXA2R, SPTLC3, SEC24B, DUSP11, CEBPG, SLC23A1, ZDHHC2, SAMD13, PTBP2, ZNF554,
UBALD2, PPP2CB, STAG1, CCZ1, TFE3, KANK2, MUC20, DLG1, SAMD4B, BCHE, CCL27, ITPKA, GRM4, NOC4L, IL2RB, UBA6, GALNT2, IGFL4, CFAP418, MDP1, RAPGEF1, DNAJC25-GNG10, NCOA7, PMPCA, PRSS51,
MAEL, NME9, ATP13A4, COL4A5, CRK, FBXL13, CHD9, KIAA1191, SLC38A9, MRPL4, WDR73, CBLN2, UBE2E2, SREBF1, HKDC1, RUNX3, TDRD3, EEF1A1, POU2F2, TAS1R1, E2F8, KIF26B, CCDC177, WRNIP1, SARAF,
TUBA4A, ZFP62, SLC60A1, B4GALNT1, HMGXB4, CDK19, GTF2IRD2B, ZSCAN25, PUS7, ISG20L2, GPR78, PDLIM1, ZNF451, ZNF891, PARL, TANC2, MBTPS2, SOS2, FRMD4B, IGHV1-18, DOCK6, EXTL3, ESR1, B3GNT5, USP42,
SLC25A39, MCCC2, TMEM9, MAP3K6, KIAA1586, RPLP0, CRBN, PRAG1, TRMT1, PRRC2C, PHRF1, MYO7A, MKI67, KCTD14, SETD2, TSPAN4, MGAT5B, HMGA1, KCNG3, DENND1C, ZNF774, OMA1, GLIPR2, PPIL4, TMEM54,
EEIG1, PHYH, MRPS15, LRRC8C, CNOT4, XKR6, ZNF207, PEX10, CAD, TMEM150A, PDLIM7, ABCA3, ZSWIM4, ST7, LUC7L2, MAN2A1, TGFBRAP1, TIPE1, TUBG1, CCR10, CD36, METTL5, C12orf56, PTPRJ, WARS2,
UBE2S, AHNAK2, CBX4, EVC, DYNLRB1, DAG1, PRMT1, TMED8, MED6, HNRNPDL, IQGAP2, STARD13, GLIPR1L2, BMAL1, KIF16B, HSPG2, AP4B1, TUBA1A, SLCO5A1, FBXW2, ELOVL7, DNAJC18, FAM220A, SRRM3, SOD1,
CLASRP, CHORDC1, PLD3, RNF149, RERE, DIPK1A, GALM, GH1, SELENOH, BNIP1, ALDH1A2, OTUB1, GRIN2A, ZNF318, RAB3IL1, FERMT1, PKN3, MBD6, FLNB, MKRN2, MLXIP, MCPH1, P4HB, SNX20, GTF3C5,
LGALS12, CHST12, SMIM20, SNAPC5, ITFG1, LRIG2, NR6A1, NSUN4, CFAP46, TRIM3, LNPEP, RCC1, TPR, DRC8, SRRM2, BCAS4, METAP1, GALNT10, PLEKHG2, PTPRU, LRCH4, IRF2BP1, HEPACAM2, GRK5, SPSB1,
ADCK1, RPS18, RRAGA, PLEKHG1, CTNNA1, ACHE, DESI2, ATP5MJ, DCP1A, FAM133B, DIPK2A, B9D1, DHX16, UHRF1, STUM, NPLOC4, NR5A1, SWAP70, ZER1, STK40, MEIOB, PDS5B, APOBEC3D, DEGS1, BEND3,
PSEN1, AARS2, BCAR3, INTS11, MTERF2, RPL37A, NCBP3, ZYX, TMC4, IDH1, ADGRG1, TRPC4AP, CHD7, CDK17, DTX4, TSPAN10, DDAH2, CNTN3, DPY19L3, CNST, TP73, EHMT2, EFNA1, FSTL3, PALS2,
ASDURF, PRKCA, KDM7A, ZFPM1, ARPC4-TTLL3, FARP1, SMAD2, NAGLU, APBA2, CD74, NDUFC1, SBF1, DBN1, RBBP5, UBIAD1, DAB2, AHCY, CTNNB1, TAP1, MT-CO1, REX1BD, ZNF548, CNOT1, PCDHB10, TMCC3,
RIOK1, STK17B, CBLB, C4orf46, JAG2, RND2, GTF2E2, ALDH3A1, RRP1B, FITM2, RPRM, TRIM41, PACSIN3, NEUROD4, RABEP1, FCHO1, RNF220, MRPL30, AKAP19, EXOC7, KMT2C, CNTNAP1, MARS2, MTA3, RAE1,
UQCRB, ALG6, CFAP126, SLC25A22, SCN2A, RNF7, CTDP1, FARP2, ATP5MC1, USP39, MFGE8, CHML, LIPC, TPD52, ERC1, ATP5MC2, ANP32B, PPP1R7, HSP90AB1, ITPR1, HSP90AA1, ISL1, DYNC1LI2, P2RX5, TMSB15B,
IL4I1, TAF5, ASF1A, RAB13, PIGBOS1, PIGC, PLIN5, PDCD10, PLEC, JUND, GIGYF2, BRPF3, SRP9, MDS2, ZNF616, SPMIP4, PRELID3A, STARD10, CACNG5, FAM241B, NQO2, PITX3, KIFC1, ENOSF1, DNAH14,
DISC1, GOLM1, PPP1R3E, DHX30, CFL1, SLC33A1, RNF146, ZNF710, MSLNL, TGFBR3, NUP155, NLN, ZNF419, SLC20A1, SNX27, KLHDC9, MEAF6, TTLL7, PLAC9, LAMA1, CEP70, USP10, PAPSS1, AP3S2, TRGJP,
HM13, TOMM22, CANX, RAB35, VPS37D, ZNF329, GBGT1, SLC25A15, FOXN3, SGO2, SERPIND1, ZFP1, SENP3, FAM234B, LYPLA1, KTN1, AGFG1, MAF1, NAIF1, ODAD1, TEFM, FAM228B, CWC15, ABCB10, GTF3C3,
PDCD4, CSF1, HECTD4, KMT5B, NSMCE4A, ADI1, GLTP, NUMA1, DHRS7, SLC5A1, ZNF570, NIPSNAP2, SMAP2, TMED3, NDUFB10, NDUFA6, ROBO1, CHD4, SART3, ATXN2, ERCC1, ARL6IP5, LIMA1, EXOSC8, TMEM222,
TFCP2L1, TNS2, PPP1R8, VTI1A, TUFT1, SNX29, SPG11, ZNF213, BANK1, DOCK8, MITD1, KATNAL2, DGKE, MYNN, LHX6, ZFP91, TNRC6C, ZNF484, NAPA, ZNF487, PLIN3, MFSD12, GPR156, IGLV6-57, APOL2,
MED14, PRSS8, CEACAM19, SLC9A1, ASPH, GSPT1, DNPEP, NBPF1, DENND5B, FANCI, ARLN, TKT, FSIP2, HNRNPK, JOSD1, SH3D19, CCDC107, PPP1R26, WDR83, ABLIM2, SEC16B, HAS2, VPS13C, IL6R, KIAA1217,
PTBP3, TRAV41, LRRC8D, HEXIM1, HGFAC, CKB, LIMD2, SPEN, NOL9, TMEM183A, FERMT3, ARMH1, PIH1D2, SHCBP1, ASXL2, PDK3, TBC1D14, C1RL, PCLAF, LCN8, AKAP9, TMEM41A, PDXP, WDR20, ROM1,
ACBD5, CCT6A, CAMTA2, SPATA2, GMNN, LRG1, RFX2, ZNF346, THBS3, KMT5C, SSX2IP, TMPRSS11E, SLC12A9, NXPE3, MCM9, GPX8, TAP2, TMEM250, OCRL, CSHL1, PROM2, MAP2K4, RNF10, SNRPC, SEC23A,
LRP10, QKI, SAR1B, FZD2, KRT15, ATF7IP, TBC1D24, MRO, LPXN, GSTCD, BCL11B, USP7, EWSR1, NOM1, JAK3, ELL3, LYST, SUDS3, RASAL2, EARS2, DPP4, PRKACB, HIRA, PSMA7, FBXW9,
NANOS1, FHIP2B, SWSAP1, DNASE1, IPO9, ANKRD20A4P, CABIN1, BLNK, PPOX, CCDC61, TRIB3, IFI30, UBB, FCER2, FHDC1, CAPN2, ZCCHC24, SACK1D, ITLN2, POC5, MBD5, KPTN, RPAP1, SLC9D1, CAB39,
DHRS13, RWDD3, COX20, RHBDL1, AGBL3, TACO1, SNRNP25, TFEB, ZBTB35, MRPL11, FKBP4, SRSF7, ABHD6, FRMD6, FAM171A1, CYLD, IGFBPL1, USP14, FLII, DUT, CITED2, FCGR2A, RFXANK, GTF2F1, RAB22A,
ZNRF2, C1orf105, PIK3R3, PCYT1A, COPZ1, KDM2A, GFUS, TMEM87B, SEPTIN7, CNBD2, TUBA1C, NLRX1, CSRNP1, TEDC1, PPDPFL, NFKB1, IFI35, MFSD2B, GMIP, GK5, PRMT5, TRIM28, DCAF1, TFAM, SLC4A7,
CCDC22, SNIP1, RAPGEF5, LAPTM5, BCL7B, PFAS, MREG, POLD3, GOLPH3L, SHARPIN, TSC22D4, HINT3, TTLL12, NEURL3, LETM1, OFCC1, MEIS2, NECAB2, TNFRSF19, ARHGAP11B, RGP1, DPF1, MICAL3, ZNF771, HAGHL,
NKX3-1, PDIA6, ZBTB38, PIANP, RAB30, IGLV2-33, NPAS2, TPT1, SP1, ANAPC15, PBLD, MYEOV, NDUFB1, CAMKK2, DRC4, IQCN, SEC61A2, R3HDM2, HNRNPL, SNRPD1, WNT2B, TNNT1, CT62, PCDHGA10, EEIG2,
WDR91, C21orf58, PMVK, SDAD1, GTF2E1, UPP2, B3GALT6, ATL2, CEACAM7, BHLHE40, DIP2B, PCDH1, FILIP1L, KLHL23, LRRC27, ZNF443, PNPLA7, TSPAN8, TSLIG3B, RC3H1, PFKFB4, TLN1, RPEL1, TRGV3, SULF2,
PPEF1, ELOVL4, RBL1, PDE2A, KDM3B, KLHDC2, SERTAD3, CFAP157, GTF3C6, SLC2A11, FAM3C, ADAT3, MYLK, STRADB, SYCP2, NOB1, MICALL1, SORCS2, CPNE7, GALNT9, SYT12, GGACT, LGALS1, GPATCH2, NAPG,
ARID3A, UTP3, S100A13, ZNF280D, EEA1, CCZ1B, FUZ, WDR25, CPSF2, CLU, DIDO1, SBDS, TDP2, ENO3, TCF25, MIB2, SPIN1, PSMF1, PTOV1, CCDC90B, WDR83OS, DYNLT2B, ZNF524, PYGO2, PFN2,
TJP1, TSHZ2, RPL18, LACTB, NOP10, STX10, MAT2B, TOMM6, NBPF12, FOXO6, ZNF764, BOD1L1, ST6GALNAC6, TMPRSS13, TSR1, ABHD14B, KPNA5, SF3A2, ZNF581, CORO2B, VPS52, SPACA5, TTC23, CALM3, RPS14,
RGS20, ZBTB34, ATF6, GEMIN6, CLDN23, CDYL, ZDHHC12, PCBD2, LYN, PRSS12, DRD3, IGSF10, CDK20, WDR41, ANKRD52, WDR89, CCDC194, SLC7A6OS, PRDM2, FAM117B, SNTA1, FCHSD2, PRMT3, DYNLL1, C9,
CLOCK, ALDH7A1, PAIP1, TEX53, KLK15, PRPF18, HMGB1, ITGB3, DCAF6, RGS9, ARHGEF15, TATDN2, FRMD8, COBLL1, ZCCHC4, MYOM3, SCRT2, VSTM2L, PNRC1, TMBIM6, NIPBL, SLC39A11, NT5M, UBE2K, JAGN1,
MRPL40, PIGO, LSM5, SHROOM1, SEC16A, RNF135, ARMC1, PHC2, METTL15, PCNT, MROH6, PRSS27, SLC1A6, SLC25A25, RBM45, OSM, TMOD1, FOXA3, ADGRL2, ACTR3C, RANBP17, EXD3, RRP15, DDX18, SNAI2,
PARP2, COLGALT1, TYSND1, MPHOSPH9, CCER1, DNMT3A, MAP7D1, ERI2, CCDC59, GRK6, EEF1AKMT4, MIS12, KLF7, DENND4C, CYBA, IGSF5, SMARCD1, PAICS, MEF2C, CRELD2, NUDCD1, FZD1, FRY, SLC12A4, HECTD2,
UBE4B, BBC3, HDGFL2, SRCAP, GARIN5A, ARRB1, FSTL5, PSMC2, TAF10, SET, ERCC4, METTL8, ZNF296, XRCC1, KAT6A, FBXL18, DMWD, OAS2, CCNQ, COL19A1, USP3, DPP8, ARHGAP1, PCNX1, NOL6,
CTDNEP1, LRIG1, CENPV, FAH, COL16A1, MTURN, KREMEN1, BZW1, RCN2, HTR6, DIAPH2, VEZT, YJU2, NDUFC2, ABR, CRYM, SLC18B1, CDH26, PPP2R2C, POLR1F, IP6K2, DEF6, NUBP2, ZNRD2, PCSK4,
RAB11FIP3, TUBA1B, RABGAP1, UBXN6, COPG2, PPAT, EIF3G, MGAT4B, PLEKHG5, BRD2, SLC7A1, ZNF551, RAI1, CDC37, SMIM13, THEM4, EIF2B5, GNB2, SRXN1, MOB3A, POFUT3, IAH1, HDAC11, ARF5, TRABD,
DOCK4, RNF14, NR1H3, DACT1, SNX5, CDH24, TARBP1, MAPT, ISOC2, RAF1, SHANK1, NIPAL3, RPS3A, NOTUM, TAF1D, DRAP1, PRSS23, MPC2, KRR1, LTA4H, DDX3X, PMPCB, SEC62, IFRD1, ACADVL,
NME4, SMIM12, SNX10, RPS7, URB2, URGCP-MRPS24, HOXC10, CACNB3, C22orf39, ZNF24, AKIRIN1, CIPC, BLOC1S3, ESRP1, AURKAIP1, NUCKS1, BROX, EYA1, RP1, ZNF827, REEP5, ERN1, CACTIN, PTPA, CD80,
MRPL3, RPP14, GMEB1, ANKRD9, LRR1, MNX1, RNF19A, ZGPAT, PRXL2C, MTHFSD, RABL6, GTPBP3, KIF1A, ARHGAP45, PPP6R2, ROGDI, ZNF277, SPOCD1, NUDT8, LDHA, ZNF837, GNA13, RASGRP3, ZFYVE21, MPRIP,
CPT2, TSPAN33, NOSIP, VXN, SERGEF, MPLKIP, ALKBH7, DHFR, BCAR1, MRPL58, POLR3A, LIMK2, IFT25, MZT2B, BAZ1A, LYPLAL1, ARHGAP23, FBH1, B3GLCT, MAGIX, REXO1, CYB561, C19orf38, NDUFAF6, ACP6,
COMMD2, TMEM80, KIAA0232, KLRC4-KLRK1, FBXO21, GORASP1, NOL12, PSMD6, AUTS2, ZNF343, AFF4, ATOX1, NELFA, SS18L1, GSTA4, IMPA1, NABP2, KDM2B, ANKHD1, MADCAM1, C9orf40, RPL32, SSBP4, NFE2, SMCHD1,
SLAIN1, DPYSL2, FRA10AC1, ZNF579, HTR5A, MATN1, MT2A, MNMIP1, DISP1, CRYBB1, AMBRA1, ITGB3BP, AUH, TIMM44, MVB12B, PHC1, KCTD11, TMSB15A, ARAP1, CPNE5, CREG2, BMS1, ERO1A, MTERF4, TPD52L1,
CPSF1, WWC1, HUS1, PET117, PCDHB8, ZNF687, TSLIG3C, REV1, EIF4G3, PHF19, OSR2, MAP10, EGLN1, PTGS2, SNRNP35, KIFBP, CHID1, SLC25A6, RDH11, RCCD1, PLEKHA1, SRPK1, FBXL8, HSD17B14, HIC1,
DNAI1, CNGB1, AP5Z1, TMEM268, MLLT10, RNF145, ARAP2, FBXO25, SMYD4, KANSL3, G6PD, RITA1, TMEM126A, RHBDF1, TMEM167A, LZTS3, IL17D, ZBTB10, KLRC1, MX1, RRP1, NDST2, SLC14A2, SSUH2, NARF,
BPTF, SLC9A4, NHSL3, TMC8, DMXL2, TSPAN13, PRICKLE1, FXN, SNX30, ADSS2, CHIC2, ATCAY, ARHGEF28, VPS37B, PCYOX1, RAB34, TATDN3, SH3GLB1, GFER, WDR38, NCOA4, NT5DC3, RHBDD3, PNMT, HDDC3,
FLVCR1, ARHGAP12, GNAS, CNTRL, CCDC92, TMEM248, SBK1, ESCO1, ZNF20, RAB2B, PSMC3IP, HECA, HNRNPF, C17orf75, TRIP11, CITED4, ZMYM5, GIPC1, DST, SLC4A11, PIP5K1C, SSBP2, ATAD2B, GAA, TMCC2,
REPS1, MRPL39, CDC42BPG, YME1L1, TMEM200B, NFIA, NUDCD3, RANBP9, TOPBP1, SPRED1, COL4A6, PTK6, PRICKLE4, ADAP2, DNTTIP1, PSMD3, PITPNA, SEMA7A, PRKCE, PPA2, SETD1A, EXOSC3, SPTAN1, GBA1, RNFT2,
PSMC5, PHACTR4, NOP16, ESAM, YIF1B, GPR21, TOX2, SLC35B1, COPB2, CTHRC1, CPA2, FKSG49, ADD1, ZNF182, PSMA2, CTTN, RASGEF1C, CEP162, ZNF425, ABHD14A-ACY1, PDZD2, ZNF775, DIXDC1, NCOA6, AP3M2,
SIK2, MAPK11, CNTN2, UGCG, RARS1, NSFL1C, UBE2J1, PGBD2, RAPGEF3, AP5S1, MARCHF7, PHF21A, MB, TMED1, TRAM2, BMI1, PPP3R1, ECE1, GPAT4, MYO1C, HES2, USB1, POLR3C, IL18R1, MRPS34,
PDE8A, TYROBP, RBM6, HNRNPH3, PHYHIP, NFKB2, CELSR3, CAMK2G, SMKR1, CEBPD, FZD4, FBXW4, GOLGA5, ATG14, KIF13B, ALOXE3, IBA57, FUT1, CD37, COMMD5, IFNGR2, NRG4, B3GNT8, CYP3A5, METTL3,
F11R, ATN1, INTS8, TOGARAM1, CTDSP2, SCNN1D, ING5, ZBED3, IPO4, C8orf82, SEC14L1, RGS19, TRAK2, KLLN, CCDC85A, TMEM64, SLC36A3, NEMF, ZNF274, DNAJC11, ATP6V1G2-DDX39B, SUN2, ACBD4, POLG, IKZF2,
DUSP16, PRKAB2, CHAMP1, HSD11B1L, CYP2E1, SARS2, NIPAL2, RGS1, PPRC1, MGST3, DUSP10, DNM1, AKR1A1, ZNF546, ADCY7, COASY, ARID1A, CA13, CLCC1, AFDN, SHQ1, WDFY3, UBTF, KREMEN2, TERF2,
SLC25A20, WNT7B, TEF, ZSWIM6, TSPAN12, RBM33, DNPH1, BACE2, FBXO31, MDGA1, PPIF, HOOK3, SELE, ANKRD36, PHIP, SLC39A13, RO60, GDPD1, IFFO2, ZNF700, SPART, ARL16, SH2D4A, RHOF, APOLD1,
ZNF185, CHIC1, UGT2B4, RIPOR2, TCHP, VPS72, SLC22A23, GCLM, PRKCH, SLC8B1, KIF1B, RPL6, BAZ2B, MC5R, FAM53A, ZDHHC24, KCNK1, RASGRF1, ATP8B3, PLEKHH3, CORO7, NOXO1, P2RY6, ENKD1, ETFDH,
ZNF746, TRIM54, SELENOM, CDK2AP1, GARNL3, STOX1, TPD52L2, ZNF236, CCNJL, MARK4, TSNARE1, MRPS28, TUBB1, PFDN1, RAD9A, DNAAF5, PRR18, TLE1, UBE2M, SPATS2L, SLC25A42, SLC25A1, ZNF219, TBC1D23, SEPTIN4,
ANKS6, PRCC, CA14, RAN, PINK1, ZW10, PIEZO1, METTL2B, CHSY1, FAM13A, CNOT6, RET, CCDC144A, TUBB4B, SLC33A2, ANGPTL6, RBBP6, RETREG2, INTS5, TRAV13-2, GPLD1, HYAL3, LRRC42, ZNF527, C2CD5,
CDC45, CAV1, FGGY, TAF4, IPO5, COA8, DGKD, RAB37, MYO18A, DMTF1, TESMIN, ANKRD24, SIAH2, APBB2, PCM1, DPP3, RNF144A, STX16, NLE1, KDM6B, UIMC1, ARTN, KHDRBS3, PAWR, RHCE,
DRAM1, APOO, RFLNA, OGFRL1, ZBTB20, ZYG11B, SNAPC4, HDAC4, PHF20L1, DAPP1, TRMT61A, VWA7, SPCS3, TRIM33, RUBCN, RABIF, CKS1B, CARMIL1, PSMG1, PDGFB, RPS21, GIPC2, IDH3B, MRPL34, CPNE9,
TFR2, WIZ, BTNL8, CYB561A3, NDN, TMEM167B, GAREM2, RSAD1, RAB5B, INAFM1, SNORC, ARFGAP2, PRRT3, FHIP2A, QTMAN, EIF2D, PXK, PHLDA2, APRT, TMEM50B, LHX9, RINT1, POM121L2, TMEM179B, PHC3,
ELAC2, SLC17A9, LARP1B, SLX4, ACBD6, FBXO34, MXI1, ZNF692, CHIT1, FERMT2, BRF1, RILPL2, CCND1, LAMC3, HRG, EFNB1, NAE1, PPP1R37, AKAP1, SMAD4, SMARCAL1, DNAJC12, NFE2L2, MZT2A, UQCR11,
SFT2D3, ISLR2, XYLB, TSPO, SBNO2, SP3, MAPK8IP3, SNX25, RICTOR, ZC3H7A, TAF5L, AGRN, ANP32E, VDAC2, PALM2AKAP2, DCTN1, MCEE, TNIP1, HEMGN, RAC3, RPL30, SRP19, KIF2C, AKAP7, FZD8,
ZMYND11, INHBA, ORC2, SPHK2, ACTL8, STX3, PDCD5, LLPH, GTPBP6, VSIR, MED23, RAB4B, F2, DPP9, MCMBP, PPP4R1, MSX1, PCDHGA8, FAM114A2, EPB41L4B, MAP4K4, ANKRD6, SNUPN, USP35, VKORC1,
GAMT, ALKBH1, NFKBIE, LSR, MCF2L2, ORC6, RPL39, FAHD1, CDK13, CARS2, IRF6, NBN, GCNT2, BCL9, S100A11, TECPR2, CHD8, VPS35, UBE3D, NETO1, SH3RF2, DNAJC17, CHKA, LRBA, SCLY,
NFKBIL1, NSG2, ANKRD20A3P, DSE, EIF3B, SORT1, FRG1, STAP2, SLAMF6, BCL3, PNP, SLX9, ITGB2, EBAG9, DRG2, CCNI2, ASAP3, TRAPPC3, GCLC, ZMYM2, ACP3, HIVEP2, CHDH, PLEKHG4, TMEM229B,
XPO6, USP17L24, ATXN7L1, LMO4, JADE1, PSMD11, PRAC2, DDX42, KCNMB3, WDR70, ADAM15, API5, THOC7, SNTG1, BRD3, ZFP91-CNTF, FCMR, CCDC159, CYFIP2, ATP6V0A1, KIAA1958, PRKACA, CCDC47, SERINC5, URGCP,
EIF4A3, ADAM10, CD101, PIAS4, CIB2, ZFTRAF1, C3orf80, ACSS2, MPND, FMO2, MUC7, NIBAN3, CDC42EP4, RABGGTA, IMPACT, FCSK, DIAPH3, SYK, ZNF610, ABCA7, CT45A10, ANKRD17, SAP130, GALK2, C17orf58,
SUGCT, INTS12, RNF166, PHF10, PLA2G7, BAG5, SAFB2, UBXN2A, IKZF1, PFN4, LIN7B, RTL9, ATPAF2, CYGB, TRAPPC14, TRPV4, CLCN7, EIF3F, RNF185, CSPP1, WDR5, ZNF511-PRAP1, GABBR2, PVRIG, ATP11B,
CLTB, FAM53B, PRDM8, OS9, SPG21, FADS1, ANK3, MED12L, GPRIN1, IRF2BP2, DEFB132, ZNF263, CNOT6L, MTMR10, PITX1, SIRT3, FBXO16, GPS2, SDC1, TMEM201, WAC, KANTR, PARM1, L3HYPDH, CCDC91
